Organism: Homo sapiens
Source: MSigDB 2026.2.Hs, GO biological process

Members (1275):
AACS, ABAT, ABCA1, ABCA12, ABCC8, ABCG1, ACD, ACHE, ACSL3, ACSL4, ADAM11, ADAM8, ADAM9, ADAR, ADCY5, ADCY8, ADCYAP1, ADGRV1, ADORA1, ADORA2A, ADRA2A, ADRA2C, ADTRP, AFDN, AFG2B,
AFM, AKAP3, AKAP5, AKAP6, AKIRIN2, AKT1, AKT2, AKTIP, ALDH7A1, ALDOA, ALOX5, AMN, ANG, ANK3, ANKLE1, ANKRD1, ANKRD13C, ANP32B, ANXA13, AP1B1, AP1G1, AP1G2, AP1M1, AP1M2, AP1S1,
AP1S2, AP1S3, AP2A1, AP2A2, AP2B1, AP2M1, AP2S1, AP3B1, AP3B2, AP3D1, AP3M1, AP3M2, AP3S1, AP3S2, AP4B1, AP4E1, AP4M1, AP4S1, APBA1, APBB1, APBB3, APOB, APOD, APOE, APP,
APPBP2, APPL1, APPL2, AQP11, ARCN1, ARF1, ARF3, ARF4, ARF5, ARF6, ARFGAP3, ARFIP1, ARFIP2, ARFRP1, ARHGAP1, ARHGAP44, ARHGEF2, ARL1, ARL11, ARL14, ARL17B, ARL4A, ARL4C, ARL4D, ARL5A,
ARL5B, ARL5C, ARL6, ARL6IP5, ARL8A, ARL8B, ARRB1, ARRDC1, ARRDC4, ASF1A, ASF1B, ASPH, ASPSCR1, ATAD1, ATF2, ATG14, ATG3, ATP13A1, ATP13A2, ATP1B1, ATP2C1, ATP6AP1, AUP1, AZGP1, B2M,
B3GAT3, BAD, BAG3, BAG6, BAIAP3, BARD1, BBS1, BBS2, BCAP29, BCAP31, BCL3, BCS1L, BECN1, BHLHE40-AS1, BID, BLK, BLOC1S2, BLOC1S3, BLOC1S6, BLZF1, BMAL1, BMP4, BMP6, BMP8A, BRAF,
BRCA2, BRSK2, BSG, C17orf75, C1QTNF3, C2CD2L, C2CD5, CABP1, CACNA2D1, CACNG2, CACNG3, CACNG4, CALCRL, CALR, CALY, CAMK1, CAMK2G, CAMLG, CAMP, CAMSAP3, CANX, CAPN10, CARTPT, CASK, CASR,
CAVIN1, CBL, CBLB, CCDC47, CCHCR1, CCL5, CCN3, CCT6A, CD200, CD24, CD2AP, CD33, CD36, CD38, CD3G, CD68, CD74, CDC37, CDH1, CDK1, CDK16, CDKN2A, CELA2A, CEMIP, CENPF,
CEP120, CEP131, CEP135, CEP290, CEP295, CEP55, CFL1, CGA, CHGA, CHM, CHML, CHMP1A, CHMP1B, CHMP2A, CHMP2B, CHMP3, CHMP4A, CHMP4B, CHP1, CHP2, CHRD, CHRM1, CIB1, CLIP3, CLN3,
CLOCK, CLSTN3, CLTA, CLTB, CLTC, CLTCL1, CLTRN, CLU, CMTM6, CNST, CNTN2, COG2, COG3, COG7, COPA, COPB1, COPB2, COPG1, COPG2, COPZ1, COPZ2, CORO1C, CORO2B, COX18, CPAP,
CPLX1, CPLX3, CPT1A, CRLF1, CSE1L, CSK, CSRP3, CTAGE1, CTAGE15, CTAGE4, CTAGE6, CTAGE8, CTAGE9, CTCFL, CTSA, CTSD, CTTN, CYB5R4, CYP51A1, DENND10, DERL1, DERL2, DERL3, DESI1, DISP1,
DLG2, DLG4, DMAP1, DMTN, DNAJA1, DNAJC1, DNAJC15, DNAJC19, DNAJC27, DNLZ, DNM1L, DNM2, DOC2B, DPH3, DRD2, DRD3, DRD4, DUOXA1, DUOXA2, DYNLL1, DYNLT1, E2F3, ECT2, EDEM1, EDEM2,
EDNRB, EFCAB7, EFNA5, EGFR, EGR2, EHD1, EIF2D, EIF4ENIF1, EIPR1, ELAVL1, EMC1, EMC10, EMC2, EMC3, EMC4, EMC6, EMC7, EMC8, EMC9, EMD, ENSA, ENSG00000283175, EP300, EPHA5, EPS15,
ERBB2, ERLEC1, ERP29, EXOC4, EXOC6, EXOC6B, EXPH5, F2R, F2RL1, FAF2, FAM170A, FAM3B, FAM3D, FAM53A, FAM53B, FAM53C, FAM76B, FAM91A1, FERMT1, FFAR1, FGA, FGB, FGG, FHIP1A, FHIP1B,
FHIP2A, FLNA, FOXA2, FOXO1, FRAT1, FRMD4A, FRMPD1, FSHB, FSHR, FYN, G6PC2, GABARAP, GAL, GAPVD1, GAS6, GBP5, GCC2, GCG, GCK, GCKR, GDI1, GDI2, GET1, GET3, GET4,
GGA1, GGA2, GGA3, GHRL, GIP, GIPC1, GIPR, GJD2-DT, GLUD1, GNAO1, GNAS, GNAZ, GNPTAB, GNPTG, GOLGA4, GOLGA7, GOLGA7B, GOLPH3, GOLPH3L, GORASP1, GORASP2, GPER1, GPHN, GPIHBP1, GPLD1,
GPN1, GPN3, GPRC6A, GRIN3B, GRIP1, GRIP2, GRIPAP1, GRPEL1, GRPEL2, GSDMD, GSK3B, GUK1, H1-5, HACL1, HADH, HAP1, HCAR2, HCLS1, HDAC3, HDAC6, HEATR3, HERC2, HERPUD1, HFE, HGS,
HIKESHI, HINFP, HIP1, HLA-DRB1, HM13, HMGCR, HNF1A, HNF1B, HNF4A, HOMER3, HOOK1, HOOK2, HOOK3, HPCA, HPS4, HPS6, HPSE, HRAS, HSP90AA1, HSP90B1, HSPA4, HSPA5, HSPA8, HSPA9, HSPB1,
HYAL2, ICE1, ICMT, IDH2, IER3IP1, IFI27, IFIT1, IFNG, IFT122, IFT22, IFT27, IGF1, IGF2R, IL10RA, IL12A, IL12B, IL13, IL1A, IL1B, IL33, IL6, IL6R, IL6ST, INHBB, INPP5K,
INS, IPO11, IPO13, IPO4, IPO5, IPO7, IPO8, IPO9, IRGM, IRS1, IRS2, ISL1, IST1, ITGA8, ITGAM, ITGB1BP1, ITGB2, JAGN1, JAK2, JUP, KATNB1, KCNA5, KCNB1, KCNE1, KCNJ11,
KCNK16, KIAA0586, KIF13A, KIF13B, KIF14, KIF20B, KIF3A, KIF3B, KIF5A, KIF5B, KIF5C, KLF7, KPNA1, KPNA2, KPNA3, KPNA4, KPNA5, KPNA6, KPNA7, KPNB1, KRT18, KRT20, KTN1, LAMP1, LAMP2,
LAMP3, LAMP5, LAPTM5, LCP1, LEP, LIN7A, LIN7B, LIN7C, LINC01134, LMAN2L, LMTK2, LONP2, LRP1, LRP1B, LRP2, LRRC32, LRRC7, LRRC8A, LRSAM1, LRWD1, LTBP1, LTBP2, LYPLA1, LYPLAL1, M6PR,
MACF1, MACROH2A1, MACROH2A2, MAFA, MAIP1, MAL, MAN1A1, MAP1A, MAPK8IP3, MAVS, MCC, MCL1, MCOLN1, MCU, MDFIC, MDM2, MECP2, MIA2, MIA3, MICALL1, MIDN, MIEF1, MIEF2, MIR128-1, MIR130B,
MIR146A, MIR148A, MIR199A1, MIR199B, MIR19A, MIR19B1, MIR29B1, MIR301B, MIR30C1, MIR766, MIR93, MLC1, MLLT6, MLPH, MLXIPL, MMGT1, MMP12, MOAP1, MON1A, MON1B, MON2, MPDZ, MRGPRE, MTCH1, MTCH2,
MTCL1, MTNR1B, MTTP, MTX1, MTX2, MTX3, MVB12A, MVB12B, MVP, MYH10, MYH9, MYO18A, MYO1C, MYO6, MYRIP, NABP2, NACA, NACA2, NACA4P, NACAD, NADK, NAGPA, NAPA, NAPB, NAPG,
NBR1, NCF1, NCLN, NCOA4, NDC1, NDEL1, NECAB3, NECTIN3, NEDD4, NEGR1, NETO1, NEURL1B, NEURL3, NEUROD1, NFKBIA, NFKBIZ, NGFR, NIPBL, NKX6-1, NLGN1, NLGN2, NMU, NNAT, NOMO1, NOMO2,
NOMO3, NOS2, NOTCH1, NPAP1, NPC1, NPFF, NPLOC4, NPM1, NR0B2, NR1D1, NR1H3, NR1H4, NRXN1, NSF, NSG1, NSG2, NUP107, NUP133, NUP153, NUP155, NUP160, NUP188, NUP214, NUP35, NUP42,
NUP50, NUP54, NUP58, NUP62, NUP85, NUP88, NUP93, NUP98, NUTF2, OAZ1, OAZ2, OAZ3, OLFM2, OOEP, OPRM1, OPTN, OR51E2, OS9, OSBP, OXA1L, OXCT1, P3H1, PAK1, PAM16, PARD3,
PARK7, PARP1, PARP4, PCK2, PCM1, PCNT, PCSK5, PDCD10, PDCD6, PDE1C, PDE8B, PDIA4, PDX1, PDZD7, PDZK1, PER2, PEX1, PEX10, PEX12, PEX13, PEX14, PEX16, PEX19, PEX2, PEX26,
PEX3, PEX39, PEX5, PEX5L, PEX6, PEX7, PGRMC1, PHAF1, PHB2, PHLDB2, PICK1, PIK3C3, PIK3R1, PIK3R2, PIK3R4, PIKFYVE, PIM3, PKD1, PKDCC, PLA2G1B, PLA2G6, PLEK, PLEKHA1, PLK1, PLK3,
PML, POFUT3, POFUT4, POM121, POM121B, POM121C, POM121L2, PORCN, POT1, PPARD, PPARG, PPIA, PPID, PPM1F, PPP1R10, PPP3CB, PPT1, PPY, PREB, PREPL, PRF1, PRICKLE1, PRKACA, PRKACB, PRKACG,
PRKCA, PRKCB, PRKCD, PRKCI, PRKD1, PRKN, PRNP, PRP4K, PRR5L, PSMD9, PTPN1, PTPN14, PTPN23, PTPRN, PTPRN2, PTTG1IP, RAB10, RAB11A, RAB11B, RAB11FIP1, RAB11FIP2, RAB11FIP3, RAB11FIP5, RAB14, RAB17,
RAB18, RAB19, RAB1A, RAB1B, RAB1C, RAB20, RAB21, RAB22A, RAB23, RAB24, RAB26, RAB27A, RAB27B, RAB28, RAB29, RAB31, RAB32, RAB34, RAB38, RAB3A, RAB3GAP1, RAB3GAP2, RAB3IP, RAB41, RAB43,
RAB5A, RAB5B, RAB5C, RAB5IF, RAB6A, RAB6B, RAB6C, RAB6D, RAB7A, RAB8A, RAB8B, RABGEF1, RABGGTB, RABL2A, RABL2B, RABL3, RAC1, RACK1, RAMP1, RAMP2, RAMP3, RAN, RANBP17, RANBP2, RANBP3,
RANBP3L, RANBP6, RANGAP1, RAP2A, RAPGEF3, RAPGEF4, RAPSN, RASSF9, RBM22, RBP4, RCC2, RCN3, RD3, RDX, REEP1, REP15, REST, RFTN1, RFX3, RFX6, RGPD1, RGPD2, RGPD3, RGPD4, RGPD5,
RGPD6, RGPD8, RHBDD1, RHBDF1, RHBDF2, RIC1, RILP, RILPL1, RILPL2, RIMS1, RIMS2, RIPOR1, RN7SL1, RN7SL2, RN7SL3, ROMO1, RPAIN, RPGR, RPH3A, RPH3AL, RPL11, RPL23, RRBP1, RSAD2, RSC1A1,
RTN2, RTP1, RTP2, RTP3, RTP4, RTP5, RUFY1, RUFY3, RUVBL2, RXRA, SAA1, SACM1L, SAMM50, SAR1A, SAR1B, SCAMP1, SCAMP2, SCAMP3, SCAMP4, SCAMP5, SCARB2, SCFD1, SCFD2, SCG2, SCG5,
SCRIB, SDCBP, SEC13, SEC23A, SEC23B, SEC23IP, SEC24A, SEC24B, SEC24C, SEC24D, SEC61A1, SEC61A2, SEC61B, SEC61G, SEC62, SEC63, SEL1L, SELENOS, SELENOT, SEPTIN8, SERGEF, SFN, SGF29, SGTA, SGTB,
SH3TC2, SIL1, SIRT3, SIRT4, SIRT6, SIRT7, SLC12A2, SLC16A1, SLC25A22, SLC2A2, SLC30A8, SLC4A8, SLC8B1, SLC9B2, SLU7, SMAD3, SMURF1, SNAP23, SNAP25, SNAP25-AS1, SNAPIN, SNCG, SNF8, SNUPN, SNX1,
SNX10, SNX11, SNX12, SNX13, SNX15, SNX16, SNX17, SNX18, SNX19, SNX2, SNX20, SNX21, SNX27, SNX3, SNX30, SNX33, SNX4, SNX5, SNX6, SNX7, SNX8, SNX9, SORCS2, SORL1, SOX4,
SP100, SPAG17, SPCS1, SPCS2, SPCS3, SPIDR, SPRN, SPTBN1, SQSTM1, SRI, SRP14, SRP19, SRP54, SRP68, SRP72, SRP9, SRPRA, SRPRB, SRRM3, SSR1, SSR2, SSR3, SSR4, SSTR5, STAM,
STAM2, STAT3, STEAP3, STK3, STK4, STOM, STRADA, STRADB, STX10, STX11, STX12, STX16, STX17, STX18, STX19, STX1A, STX1B, STX2, STX3, STX4, STX5, STX6, STX7, STX8, STXBP1,
STXBP2, STXBP3, STXBP4, SUFU, SUMO1, SURF4, SVBP, SVIP, SYBU, SYK, SYNDIG1, SYNE3, SYNRG, SYS1, SYT1, SYT4, SYT7, SYTL1, SYTL2, SYTL3, SYTL4, SYTL5, SYVN1, TACR2, TANGO2,
TANGO6, TAOK2, TARDBP, TBC1D13, TCAF1, TCAF2, TCF7L2, TCP1, TENM1, TEP1, TERF1, TERT, TFAP2B, TFR2, TFRC, TGFB1, TGFB2, TGFB3, TGFBRAP1, TIMM17A, TIMM17B, TIMM21, TIMM22, TIMM23, TIMM23B,
TIMM44, TIMM50, TLR2, TLR4, TM7SF3, TMCO1, TMCO6, TMED1, TMED10, TMED2, TMED3, TMED4, TMED5, TMED6, TMED7, TMED9, TMEM126A, TMEM129, TMEM147, TMEM167A, TMEM181, TMEM258, TMEM97, TNF, TNPO1,
TNPO2, TNPO3, TOM1, TOMM20, TOMM20L, TOMM22, TOMM34, TOMM40, TOMM40L, TOMM5, TOMM6, TOMM7, TOMM70, TPR, TRAF3IP2, TRAK1, TRAK2, TRAM1, TRAM1L1, TRAM2, TRARG1, TREM2, TRIM23, TRIM28, TRIM37,
TRPA1, TRPM4, TRPM5, TSC2, TSG101, TSNARE1, TSPAN10, TSPAN17, TTC9-DT, TUBA1A, TUNAR, TVP23A, TVP23B, TVP23C, UBAC2, UBAP1, UBE2G2, UBE2J1, UBL4A, UBR5, UCN3, UCP2, UEVLD, UFD1, UFM1,
UHMK1, UNC119, UNC119B, UNC13B, UNC93B1, UQCC2, USH2A, USO1, USP17L2, USP7, USP9X, VAMP2, VAMP4, VAMP5, VAMP7, VCP, VEGFC, VIP, VIPAS39, VLDLR, VMP1, VPS11, VPS16, VPS18, VPS25,
VPS26A, VPS26B, VPS26C, VPS28, VPS33A, VPS33B, VPS35, VPS36, VPS37A, VPS37B, VPS37C, VPS37D, VPS39, VPS41, VPS45, VPS4A, VPS51, VPS52, VPS53, VPS54, VPS8, VTI1A, VTI1B, WASH3P, WBP2,
WDPCP, WDR11, WDR83OS, WHRN, WLS, WNK1, WRAP53, XBP1, XPO1, XPO4, XPO5, XPO6, XPO7, XPOT, YIF1B, YOD1, YWHAB, YWHAE, YWHAH, ZBED6, ZC3H12A, ZDHHC1, ZDHHC11, ZDHHC11B, ZDHHC12,
ZDHHC14, ZDHHC15, ZDHHC17, ZDHHC18, ZDHHC19, ZDHHC2, ZDHHC20, ZDHHC21, ZDHHC22, ZDHHC23, ZDHHC24, ZDHHC3, ZDHHC4, ZDHHC6, ZDHHC7, ZDHHC9, ZFAND1, ZFAND2A, ZFAND2B, ZFAND6, ZFYVE16, ZG16, ZIC1, ZNF827, ZPR1

Set: GOBP_ESTABLISHMENT_OF_PROTEIN_LOCALIZATION
establishment of protein localization
Exact source: GO:0045184
